GO term: phosphoprotein binding
Species: Bos taurus
Database: Gene Ontology annotations
Description: Binding to a phosphorylated protein.
Identifier: GO:0051219
Synonyms: phosphorylated protein binding
Parent terms: is a protein binding
Child terms with annotated genes: protein phosphorylated amino acid binding (42)
Aspect: molecular function
Evidence codes: IEA electronic annotation; IPI physical interaction; ISS sequence or structural similarity

Genes annotated directly (2):
- IGF2R (insulin like growth factor 2 receptor): enables, IEA; ISS
- PLAT (plasminogen activator, tissue type): enables, IPI with UniProtKB:B2Z898 PMID:8186264; IPI with CSN1S2 PMID:8186264; IPI with CSN3 PMID:8186264

Genes annotated directly: enables, IEA (25):
ARR3, BBS1, CBX4, CRMP1, GPRIN1, LRP11, MID1, MID2, MTOR, PAFAH1B1, PHF6, PIH1D1, PIN1, RB1, SAG, SFN, SNCA, SRC, TBK1, THRAP3, TOX3, TRPV1, UBASH3B, URI1, YWHAB

Further genes annotated to more specific terms (40):
ABL1 ABL2 BCAR3 BTRC CBL CBLB CBLC CRK CRKL FBXW7 GRAP GRAP2 GRB2 HCK IRS1 LCK LOC526769 MAPK3 NEDD4 PCIF1 PIK3R2 PIK3R3 PLCG2 PTPN5 RASA1
SCAF4 SCAF8 SH2D3A SH2D3C SHB SHC3 SHD SHE SHF SYK VAV1 VAV2 YES1 YWHAE YWHAZ
